Organism: Homo sapiens
Source: Enrichr library PFOCR Pathways 2023
Set type: genes read from a pathway figure of a published paper
Resource: https://pfocr.wikipathways.org/

Genes (23):
LTA GRB2 NLRP4E NLRC4 NLRP4 TLR4 NLRP3 JAK2 NOD2 TLR10 NLRP2 IRAK1 NOD1 NLRP4C MPO NLRP9B NLRP14 CD40 TREM1 NLRP6 NLRP10 NLRP9 NLRP12

Gene set: PMC4876452 F6
Study: PMC4876452
